Relations of Homo sapiens EXOSC6 in MSigDB transcription factor motif sets, through Pathway Commons

EXOSC6 has its expression controlled by DDIT3.